Gene set: cerebellar crest
Species: Danio rerio
Database: FishEnrichr library Anatomy GeneRIF Predicted zscore
Set type: genes predicted for the term from their co-expression with genes already linked to it

Genes (46):
ascl1b, bhmt, boc, cdh2, cdon, col2a1a, col4a5, col4a6, crabp2a, dld, egfl6, epha4a, fbn3, fgfr2, fras1, frem1b, frem2a, frem3, fzd2, gbx2, gli1, gli2a, gli2b, greb1, hmcn2,
hoxd4a, isl2a, lama1, lama5, lamb1a, mdka, meis1b, mmp15b, neurog1, notch3, nr2f1a, pou3f2b, ptch2, smo, sox9a, stac3, tfap2a, thbs4b, vim, wnt5b, znf503
